# regulation of melanin biosynthetic process (GO:0048021)

Organism: Mus musculus
Source: miEAA, GO Annotations indirect mature

microRNAs (25):
mmu-miR-124-3p, mmu-miR-1264-3p, mmu-miR-181a-5p, mmu-miR-297b-3p, mmu-miR-301b-3p, mmu-miR-30e-5p, mmu-miR-329-3p, mmu-miR-340-5p, mmu-miR-342-3p, mmu-miR-344d-3p, mmu-miR-344e-3p, mmu-miR-362-3p, mmu-miR-377-3p, mmu-miR-410-3p, mmu-miR-425-5p, mmu-miR-466a-3p, mmu-miR-466d-3p, mmu-miR-466e-3p, mmu-miR-466i-3p, mmu-miR-466l-3p, mmu-miR-466n-3p, mmu-miR-467g, mmu-miR-511-3p, mmu-miR-669m-3p, mmu-miR-760-5p
